RARG-19884340-MEF-MOUSE
Mus musculus (genes given as human orthologs), Harmonizome dataset ChEA Transcription Factor Binding Site Profiles

Study: PMID:19884340
Set type: transcription factor binding site profile
Association: gene-transcription factor binding site profile associations from low-throughput or high-throughput transcription factor functional studies
Measurement: association by data aggregation

Genes (364):
ABCB8, ACADM, ADD3, ADO, AEBP1, AGPAT1, AHCTF1, ALDH3A1, ALKBH7, ALS2CL, AMPD2, ANKRD24, ANXA1, ANXA9, AOC2, AOX1, AP2A2, AQP5, ARF4, ARHGEF19, ARSA, ATP11A, ATXN2, AVPI1, BAALC,
BCL2L11, BHLHE40, BLNK, BSG, BTN1A1, C1QTNF1, CA12, CACNB1, CALR, CALU, CAPN5, CAPNS1, CARD10, CAVIN4, CCDC124, CCN2, CCND1, CCP110, CDKN2D, CEBPB, CEP95, CERS2, CFL2, CHKA, CHMP1A,
CLCF1, CLEC9A, CLNK, CLPP, CNIH4, CNTD1, COA3, COL1A1, COQ10B, COXFA4, CP, CPA1, CPSF4, CRABP2, CSDC2, CTBP2, CTNS, CTSB, CTSD, CTTN, CYB5R5, DBNDD1, DDIT3, DDX24, DDX5,
DEDD, DENND2B, DGAT1, DHRS3, DMP1, DMPK, DMWD, DNAJC17, DNM1, DOK4, DPH5, DPP9, DPYSL3, DRC4, DRC8, DST, DUSP1, DUSP14, DUSP4, DUSP6, ECHDC3, EFNA1, EMP1, EPHB2, EPS8L2,
EREG, ESD, EVX2, F11R, FAIM2, FAM107B, FAM20A, FBLN2, FCHO2, FGF18, FGFR2, FIGN, FN1, FSCN1, FSTL1, FTH1, FTL, FUBP1, FURIN, FUT2BP, G6PD, GABARAPL1, GAS2, GDE1, GDF15,
GDPD5, GJB4, GJB5, GLIS2, GPAT3, GPR146, GPRC5A, GRIK5, GSR, H1-10, H1-2, H2BC14, HGFAC, HHATL, HIF1AN, HMGA1, HOOK2, HOXA10, HOXA13, HOXD12, HOXD13, HPDL, IDH3B, IDO2, IFFO2,
IFI27L1, IFRD1, IL1RN, IL34, INF2, INMT, INPPL1, IRF2BPL, ITGBL1, ITIH2, JRK, JUNB, KIF5B, KITLG, KLHL24, LAMC1, LCTL, LIPE, LNX2, LOXL1, LOXL2, LRP1, LSP1, LTBP1, LTBP3,
MAP2K5, MAPK13, MAST2, MATN3, MBD6, MBNL1, ME3, MED9, METRN, MIDN, MLLT6, MMAA, MMP2, MRGPRF, MRPL34, MRPL37, MSLN, NBL1, NCK2, NDFIP1, NDUFB10, NDUFB8, NDUFS8, NEK2, NID1,
NID2, NR1D1, NRN1, NRP1, NUDT6, NUPR1, NVL, OGN, OLFML2A, OMP, OSBPL2, OSBPL3, OSR1, OTUD5, OXNAD1, PALMD, PARK7, PARP3, PCNX4, PCOLCE, PDGFD, PDLIM2, PDLIM4, PDLIM7, PEX2,
PGPEP1, PHYHD1, PICK1, PIDD1, PIGT, PIGY, PIK3R2, PITPNC1, PITPNM2, PITX1, PKM, PKN1, PLA2G6, PLAGL2, PLCD3, PLEKHB1, PLSCR2, PMM2, POLR3H, PPL, PPM1L, PRSS22, PRSS30P, PRSS8, PRX,
PSCA, PSMD12, PTPRS, PTTG1IP, RAB30, RAMP2, RARB, RARG, RB1CC1, RCBTB2, RESF1, REX1BD, RFX1, RHOBTB2, RHOBTB3, RHOC, RHOD, RHOF, RHOQ, RILP, RILPL2, RIN2, RLIM, RND3, RNF139,
RNF5, ROCK2, RPL10A, RPL13A, RPL19, RPL3L, RRAS, RRP1B, RUFY1, S100A3, S100A4, S100A8, SAT1, SERINC5, SGK1, SH3BP1, SHC1, SHPK, SIRT6, SKIL, SLC25A24, SLC25A28, SLC25A4, SLC25A51, SLC35D1,
SLC39A13, SLURP1, SMAD6, SNRNP35, SNTB2, SPART, SPATA33, SPSB2, SPTBN1, SQSTM1, SRC, SSTR4, ST3GAL3, STK11, STUB1, SULF1, SUN2, SYNE3, SYT8, TAGLN2, TCIRG1, TCP11L2, TCTN1, TGFB3, TGIF2,
THRSP, TIMP3, TIRAP, TM4SF1, TMEM127, TMEM179, TNFRSF11B, TNFRSF12A, TNFRSF9, TNFSF13, TNRC18, TNS2, TOP2B, TPM2, TPST2, TRAF3IP2, TRIM16, TRMT61A, TSPAN9, TUBB6, TYK2, UBE2C, UBXN8, UCK1, USP44,
USP6NL, USPL1, VEGFA, WNK4, WNT1, WNT10B, WWTR1, YAP1, ZBP1, ZNF319, ZNF438, ZNF474, ZNF574, ZNRF2
